Organism: Mus musculus
Source: miEAA, GO Annotations indirect mature

microRNAs (3):
mmu-miR-106b-5p, mmu-miR-17-5p, mmu-miR-20a-5p

microRNA set: specification of ureteric bud anterior/posterior symmetry by BMP signaling pathway (GO:0072101)
